Relations of Homo sapiens YWHAG in curated interaction databases, through Pathway Commons (part 2 of 3)

YWHAG interacts with H4C15 (IntAct) [PMID 32814053]; H4C16 (IntAct) [PMID 32814053]; H4C2 (IntAct) [PMID 32814053]; H4C3 (IntAct) [PMID 32814053]; H4C4 (IntAct) [PMID 32814053]; H4C5 (IntAct) [PMID 32814053]; H4C6 (IntAct) [PMID 32814053]; H4C8 (IntAct) [PMID 32814053]; H4C9 (IntAct) [PMID 32814053]; HAUS8 (IntAct/BioGRID) [PMID 36931259]; HAX1 (IntAct) [PMID 32814053]; HDAC4 (IntAct/DIP/BioGRID/HPRD) [PMID 11504882, 15324660, 17159145, 17353931, 18045992, 23752268 and 6 more]; HDAC5 (IntAct/BioGRID) [PMID 18951085, 21081666, 23752268, 28514442, 33961781, 35271311]; HDAC7 (IntAct/BioGRID/HPRD) [PMID 15324660, 17353931, 23752268, 28514442, 33961781, 36931259]; HECTD1 (IntAct/BioGRID/HPRD) [PMID 15324660, 36931259]; HECTD4 (IntAct/BioGRID) [PMID 28514442, 33961781]; HELZ (IntAct/BioGRID) [PMID 36931259]; HEXIM1 (BioGRID) [PMID 29845934]; HGF (BioGRID) [PMID 28205554]; HIVEP1 (IntAct/BioGRID) [PMID 28514442, 33961781, 35271311, 36931259]; HIVEP2 (IntAct/BioGRID) [PMID 20936779, 28514442, 33961781, 36931259]; HIVEP3 (IntAct) [PMID 34341191]; HJURP (IntAct/BioGRID) [PMID 36931259]; HMGB2 (BioGRID) [PMID 22863883]; HNF1A (BioGRID) [PMID 18160415].
YWHAG interacts with HNRNPA1 (IntAct) [PMID 26184334]; HNRNPA2B1 (IntAct) [PMID 26184334]; HNRNPAB (HPRD) [PMID 15324660]; HNRNPCL1 (IntAct) [PMID 17353931]; HNRNPF (IntAct) [PMID 32814053]; HNRNPH1 (IntAct/BioGRID/HPRD) [PMID 15324660, 26760575]; HNRNPM (HPRD) [PMID 15324660]; HNRNPUL1 (IntAct/BioGRID) [PMID 36931259]; HOMEZ (IntAct/BioGRID) [PMID 28514442, 33961781]; HOXB13 (IntAct) [PMID 32814053]; HOXC10 (IntAct/BioGRID) [PMID 21988832]; HOXC4 (IntAct) [PMID 32814053]; HPCAL1 (IntAct/BioGRID) [PMID 28514442, 33961781, 35271311]; HSF2 (IntAct) [PMID 32814053]; HSP90AA1 (BioGRID) [PMID 35831314]; HSP90AB1 (BioGRID) [PMID 35831314]; HSPA1A (IntAct/BioGRID/HPRD) [PMID 15324660]; HSPA1B (IntAct/BioGRID/HPRD) [PMID 15324660]; HSPA4 (BioGRID) [PMID 35831314]; HSPA7 (BioGRID) [PMID 15324660]; HSPA8 (BioGRID/HPRD) [PMID 15324660, 32687490]; HSPA9 (IntAct/BioGRID/HPRD) [PMID 15324660]; HSPB6 (IntAct/HPRD) [PMID 15598710, 17109079]; HSPD1 (HPRD) [PMID 15324660]; HSPH1 (BioGRID) [PMID 35831314].
YWHAG interacts with HTT (IntAct) [PMID 17500595]; HUWE1 (BioGRID) [PMID 25147182]; IARS2 (BioGRID) [PMID 31536960]; ID2 (IntAct) [PMID 32814053]; IFI16 (BioGRID) [PMID 31665637]; IFRD1 (IntAct/BioGRID) [PMID 36931259]; IFT43 (IntAct) [PMID 32814053]; IGBP1 (IntAct) [PMID 32814053]; IGF1R (IntAct/BioGRID/HPRD) [PMID 15324660, 17353931, 27684187]; IGFBP3 (IntAct) [PMID 32814053]; IL18BP (HPRD) [PMID 15324660]; IL3RA (IntAct) [PMID 32814053]; IL7R (BioGRID) [PMID 23151878]; INA (IntAct/BioGRID) [PMID 36931259]; ING1 (IntAct/BioGRID/HPRD) [PMID 16581770]; ING4 (BioGRID) [PMID 24981860]; INPP5E (IntAct/BioGRID/HPRD) [PMID 15324660, 28514442, 33961781, 35271311, 36931259]; INPP5F (IntAct/BioGRID) [PMID 36931259]; IPO9 (IntAct/BioGRID) [PMID 35271311, 36931259]; IQGAP1 (BioGRID) [PMID 35831314]; IQSEC1 (IntAct/BioGRID) [PMID 36931259]; IQSEC2 (IntAct/BioGRID) [PMID 35271311, 36931259]; IRS1 (IntAct/BioGRID/HPRD) [PMID 15324660, 28514442, 30240640, 33961781, 36931259]; IRS2 (IntAct/BioGRID/HPRD) [PMID 15324660, 17353931, 28514442, 33961781, 36931259]; IRS4 (IntAct/BioGRID/HPRD) [PMID 15324660, 25036637, 35271311, 36931259].
YWHAG interacts with ISCU (IntAct/BioGRID) [PMID 36931259]; ITCH (IntAct/BioGRID) [PMID 36931259]; ITGA4 (BioGRID) [PMID 22623428]; ITPKB (IntAct/BioGRID) [PMID 36931259]; ITPRID2 (IntAct/BioGRID) [PMID 20936779, 28514442, 33961781, 36931259]; JAK2 (BioGRID) [PMID 36736316]; JAKMIP1 (BioGRID/HPRD) [PMID 15324660, 35271311]; JCAD (IntAct/BioGRID) [PMID 36931259]; JUP (IntAct/BioGRID) [PMID 36931259]; KANK1 (IntAct/BioGRID) [PMID 18458160]; KAT5 (BioGRID) [PMID 16223726]; KATNIP (IntAct) [PMID 26714646]; KCNK15 (HPRD) [PMID 12433946]; KCNK3 (HPRD) [PMID 12433946]; KCNK9 (HPRD) [PMID 12433946]; KCNQ5 (IntAct/BioGRID) [PMID 36931259]; KCTD17 (IntAct) [PMID 32814053]; KDM3B (IntAct/BioGRID) [PMID 36931259]; KDM5B (IntAct/BioGRID) [PMID 36931259]; KDR (IntAct/BioGRID) [PMID 26496610]; KIAA0232 (IntAct/BioGRID) [PMID 36931259]; KIAA0408 (IntAct/BioGRID/HPRD) [PMID 16189514]; KIAA0753 (IntAct/BioGRID) [PMID 36931259]; KIAA0930 (IntAct/BioGRID/HPRD) [PMID 15324660, 17353931, 26186194, 28514442, 33961781, 35271311 and 1 more]; KIAA1549 (BioGRID) [PMID 15324660, 17353931, 17979178, 27034005, 27684187, 28205554 and 6 more].
YWHAG interacts with KIAA1671 (IntAct/BioGRID) [PMID 36931259]; KIF13A (IntAct/BioGRID) [PMID 36931259]; KIF13B (IntAct/BioGRID) [PMID 36931259]; KIF14 (IntAct/BioGRID) [PMID 31586073, 36931259]; KIF1B (IntAct/BioGRID/HPRD) [PMID 15324660, 17353931, 28514442, 29395067, 33961781, 35271311 and 1 more]; KIF1C (IntAct/BioGRID/HPRD) [PMID 10559254, 28514442, 33961781, 35271311, 36931259]; KIF21B (IntAct/BioGRID) [PMID 28514442, 33961781]; KIF23 (IntAct/BioGRID/HPRD) [PMID 15324660, 17353931, 20451386, 25658096, 26496610, 28514442 and 4 more]; KIF26B (IntAct/BioGRID) [PMID 36931259]; KIF2A (IntAct/BioGRID) [PMID 35271311, 36931259]; KIF2C (IntAct/BioGRID) [PMID 36931259]; KIF5A (IntAct/BioGRID) [PMID 28514442, 33961781, 35271311]; KIF5B (IntAct/BioGRID/HPRD) [PMID 15324660, 17353931, 28514442, 33961781, 35271311, 36931259]; KIF5C (IntAct/BioGRID/HPRD) [PMID 15324660, 17353931, 28514442, 33961781, 35271311, 36931259]; KIF7 (IntAct/BioGRID) [PMID 28514442, 33961781]; KLC1 (IntAct/BioGRID) [PMID 17353931, 28514442, 33961781, 35271311, 36931259]; KLC2 (IntAct/BioGRID/HPRD) [PMID 15324660, 17353931, 28514442, 33961781, 35271311, 36931259]; KLC3 (IntAct/BioGRID/HPRD) [PMID 15324660, 17353931, 28514442, 33961781, 36931259]; KLC4 (IntAct/BioGRID) [PMID 17353931, 28514442, 33961781, 35271311, 36931259]; KLF12 (IntAct) [PMID 32814053]; KLHDC2 (IntAct/BioGRID) [PMID 28514442, 33961781, 36931259]; KMT2A (IntAct/BioGRID) [PMID 36931259]; KMT5B (IntAct) [PMID 17353931]; KPNA4 (IntAct) [PMID 22810585]; KRAS (BioGRID) [PMID 35271311].
YWHAG interacts with KRBOX4 (IntAct) [PMID 32814053]; KRT18 (IntAct/BioGRID/HPRD) [PMID 9524113, 20936779, 35271311, 36931259]; KRT19 (IntAct/BioGRID) [PMID 36931259]; KRT31 (IntAct/BioGRID) [PMID 17353931]; KRT33B (IntAct/BioGRID) [PMID 17353931]; KRT34 (IntAct) [PMID 17353931]; KRT35 (IntAct) [PMID 17353931]; KRT37 (IntAct) [PMID 17353931]; KRT38 (IntAct) [PMID 17353931]; KRT77 (BioGRID) [PMID 36931259]; KRT8 (IntAct/BioGRID) [PMID 36931259]; KRT82 (IntAct) [PMID 17353931]; KRT85 (IntAct/BioGRID) [PMID 17353931]; KRTAP19-5 (IntAct) [PMID 17353931]; KRTAP3-1 (IntAct) [PMID 32814053]; KSR1 (IntAct/BioGRID) [PMID 28514442, 33961781, 35271311, 36931259]; KSR2 (IntAct/BioGRID) [PMID 32707033, 33961781]; L1TD1 (IntAct) [PMID 25702638]; LARP1 (IntAct/BioGRID/HPRD) [PMID 15324660, 17353931, 35271311, 35831314, 36931259]; LARP1B (IntAct/BioGRID) [PMID 36931259]; LATS1 (IntAct/BioGRID) [PMID 28514442, 33961781, 36931259]; LATS2 (BioGRID) [PMID 21118956, 28205554]; LBR (IntAct/BioGRID/HPRD) [PMID 15324660, 17353931, 35271311, 36931259]; LCA5 (IntAct/BioGRID) [PMID 26638075, 28514442, 33961781]; LDHB (BioGRID) [PMID 22863883, 31536960].
YWHAG interacts with LGALS8 (BioGRID) [PMID 34225486]; LGR4 (BioGRID) [PMID 33961781]; LHX5 (IntAct) [PMID 32814053]; LIMA1 (IntAct/BioGRID/HPRD) [PMID 15324660, 36931259]; LIMD1 (IntAct/BioGRID) [PMID 36931259]; LIPT1 (IntAct) [PMID 32814053]; LMAN2 (HPRD) [PMID 15324660]; LMO7 (IntAct/BioGRID/HPRD) [PMID 15324660, 28514442, 33961781, 35271311, 36931259]; LMTK2 (IntAct/BioGRID) [PMID 36931259]; LNP1 (BioGRID) [PMID 33961781]; LPIN1 (IntAct/BioGRID) [PMID 28514442, 33961781]; LPIN3 (IntAct/BioGRID) [PMID 28514442, 33961781, 36931259]; LRBA (BioGRID) [PMID 35831314]; LRCH3 (BioGRID/HPRD) [PMID 15324660, 35271311]; LRFN1 (IntAct) [PMID 17353931]; LRFN4 (IntAct/BioGRID) [PMID 22677168, 28514442, 33961781]; LRP1 (IntAct) [PMID 17353931]; LRRK2 (IntAct/BioGRID) [PMID 20642453, 23075850, 24351927, 24947832, 28202711, 31046837]; LSM12 (IntAct) [PMID 26184334]; LSR (IntAct/BioGRID/HPRD) [PMID 15324660, 17353931, 28514442, 33961781, 36931259]; LTB4R (IntAct/BioGRID) [PMID 21988832]; LUC7L (IntAct/BioGRID) [PMID 36931259]; LUC7L2 (IntAct/BioGRID/HPRD) [PMID 15324660, 17353931]; LUC7L3 (IntAct/BioGRID/HPRD) [PMID 15324660, 17353931]; LUCAT1 (BioGRID) [PMID 30690837].
YWHAG interacts with LUM (IntAct) [PMID 32814053]; LUZP1 (IntAct/BioGRID) [PMID 28514442, 33961781, 36931259]; LYST (IntAct/BioGRID) [PMID 36931259]; LZTS2 (IntAct/BioGRID) [PMID 28514442, 33961781]; MAB21L2 (IntAct/BioGRID) [PMID 30833792]; MACF1 (IntAct/BioGRID) [PMID 36931259]; MACIR (IntAct/BioGRID) [PMID 28514442, 32814053, 33961781, 36931259]; MAD1L1 (IntAct/BioGRID) [PMID 36931259]; MAFB (BioGRID) [PMID 31822558]; MAGEH1 (IntAct) [PMID 32814053]; MAGI1 (IntAct/BioGRID) [PMID 28514442, 33961781, 35271311, 36931259]; MAGI3 (IntAct/BioGRID) [PMID 36931259]; MAGOH (IntAct) [PMID 17353931]; MAGOHB (IntAct/BioGRID/HPRD) [PMID 15324660]; MAML2 (BioGRID) [PMID 33961781, 35271311, 36931259]; MAP1LC3B (BioGRID) [PMID 33545068]; MAP2 (IntAct/BioGRID) [PMID 36931259]; MAP2K1 (IntAct/BioGRID) [PMID 28514442, 31980649, 32707033, 33961781, 35271311, 36931259]; MAP2K2 (IntAct/BioGRID) [PMID 32707033, 35271311, 36931259]; MAP3K1 (BioGRID) [PMID 21152872]; MAP3K10 (IntAct/BioGRID) [PMID 36931259]; MAP3K2 (IntAct/BioGRID) [PMID 15324660, 26496610, 28514442, 32707033, 33961781, 35271311 and 2 more]; MAP3K20 (IntAct/BioGRID/HPRD) [PMID 15324660, 17353931, 28514442, 33961781, 36931259]; MAP3K21 (IntAct/BioGRID) [PMID 28514442, 32707033, 33961781, 35271311, 36931259]; MAP3K3 (IntAct/DIP/BioGRID/HPRD) [PMID 14743216, 28514442, 32707033, 33961781, 36736316, 36931259].
YWHAG interacts with MAP3K5 (IntAct/BioGRID) [PMID 19935702, 24985705, 28514442, 33961781, 35271311]; MAP3K6 (IntAct/BioGRID) [PMID 19935702, 28514442, 33961781]; MAP3K9 (IntAct/BioGRID) [PMID 32814053, 36931259]; MAP4K3 (BioGRID) [PMID 36736316]; MAP4K4 (IntAct/BioGRID) [PMID 36931259]; MAP4K5 (BioGRID) [PMID 36736316]; MAP7 (IntAct/BioGRID) [PMID 28514442, 33961781, 35271311, 36931259]; MAP7D1 (IntAct/BioGRID) [PMID 28514442, 33961781, 35271311, 36931259]; MAP7D3 (IntAct/BioGRID) [PMID 33961781, 36931259]; MAPK11 (IntAct) [PMID 32814053]; MAPK3 (BioGRID) [PMID 26459638]; MAPK7 (BioGRID) [PMID 23428871]; MAPKAP1 (IntAct/BioGRID/HPRD) [PMID 15324660, 17353931, 28514442, 33961781, 35271311, 36931259]; MAPKAPK5 (BioGRID) [PMID 36736316]; MAPT (IntAct/BioGRID) [PMID 26269332, 28575131, 29382714, 32812023, 35063084, 36931259]; MARK1 (IntAct/BioGRID) [PMID 17353931, 28514442, 33961781, 35271311, 36736316]; MARK2 (IntAct/BioGRID) [PMID 15324659, 16959763, 17353931, 28514442, 32707033, 33961781 and 4 more]; MARK3 (IntAct/BioGRID/HPRD) [PMID 15324660, 16959763, 17353931, 20642453, 28514442, 29089450 and 5 more]; MARK4 (IntAct/BioGRID) [PMID 36931259]; MAST2 (IntAct/BioGRID) [PMID 28514442, 33961781, 35271311, 36931259]; MAST3 (IntAct/BioGRID) [PMID 28514442, 33961781, 35271311]; MAST4 (IntAct/BioGRID) [PMID 36931259]; MATR3 (IntAct/BioGRID) [PMID 36931259]; MAZ (IntAct/BioGRID) [PMID 36931259]; MBD1 (IntAct/BioGRID) [PMID 36931259].
YWHAG interacts with MCC (BioGRID) [PMID 35271311]; MCFD2 (BioGRID) [PMID 26344197]; MCM2 (BioGRID) [PMID 25963833]; MCM3 (BioGRID) [PMID 26344197]; MCM5 (HPRD) [PMID 15324660]; MCMBP (IntAct/BioGRID) [PMID 36931259]; MCRIP1 (IntAct/BioGRID) [PMID 36931259]; MDM4 (IntAct/BioGRID/HPRD) [PMID 16511560, 16511572, 21148311, 22556425, 24190973, 29523541]; MDN1 (IntAct/BioGRID) [PMID 36931259]; MED19 (IntAct) [PMID 32814053]; MEF2D (IntAct/BioGRID) [PMID 36931259]; MELK (IntAct/BioGRID) [PMID 35271311, 36931259]; MEPCE (BioGRID) [PMID 29845934]; MEX3B (BioGRID) [PMID 18779327]; MFAP1 (IntAct/BioGRID/HPRD) [PMID 15324660, 17353931]; MICALL1 (IntAct/BioGRID/HPRD) [PMID 15324660, 17353931, 28514442, 33961781, 35271311, 36931259]; MIEF1 (IntAct/BioGRID/HPRD) [PMID 15324660, 36931259]; MIIP (IntAct/BioGRID) [PMID 28514442, 33961781, 36931259]; MINK1 (IntAct/BioGRID) [PMID 36931259]; MIS12 (BioGRID) [PMID 35271311]; MITF (IntAct/BioGRID) [PMID 28514442, 33961781]; MLX (BioGRID) [PMID 35271311]; MLXIP (IntAct/BioGRID) [PMID 28514442, 33961781, 36931259]; MLXIPL (IntAct/BioGRID) [PMID 36931259]; MNDA (IntAct) [PMID 32814053].
YWHAG interacts with MORC3 (IntAct/BioGRID) [PMID 36931259]; MPDZ (IntAct/BioGRID) [PMID 36931259]; MPHOSPH9 (IntAct/BioGRID) [PMID 20936779, 36931259]; MPRIP (IntAct/BioGRID/HPRD) [PMID 15324660, 17353931, 28514442, 33961781, 35271311, 36931259]; MRPL43 (IntAct) [PMID 32814053]; MS4A1 (BioGRID) [PMID 35271311]; MSL2 (IntAct/BioGRID) [PMID 20936779]; MST1R (BioGRID) [PMID 14505491]; MTBP (BioGRID) [PMID 35271311]; MTCL1 (IntAct/BioGRID) [PMID 36931259]; MTCL2 (IntAct/BioGRID) [PMID 35271311, 36931259]; MTMR12 (IntAct/BioGRID) [PMID 36931259]; MTMR3 (IntAct/BioGRID) [PMID 28514442, 33961781, 35271311]; MTMR4 (IntAct/BioGRID) [PMID 28514442, 28675297, 33961781, 35271311, 36931259]; MTOR (IntAct/BioGRID) [PMID 35271311, 36931259]; MTREX (IntAct/BioGRID) [PMID 17353931, 36931259]; MTSS2 (IntAct/BioGRID) [PMID 36931259]; MTUS1 (IntAct/BioGRID) [PMID 36931259]; MYC (BioGRID) [PMID 29467282, 35013218]; MYCBP (IntAct/BioGRID) [PMID 36931259]; MYCBP2 (IntAct/BioGRID/HPRD) [PMID 15324660, 17353931, 28514442, 33961781, 35271311, 36931259]; MYCN (BioGRID) [PMID 35013218]; MYH10 (IntAct/BioGRID) [PMID 20936779]; MYLK2 (IntAct/BioGRID) [PMID 31980649]; MYO9A (IntAct/BioGRID) [PMID 36931259].
YWHAG interacts with N4BP2 (IntAct/BioGRID) [PMID 36931259]; N4BP3 (IntAct/BioGRID/HPRD) [PMID 15324660, 28514442, 33961781, 35271311, 36931259]; NAA10 (IntAct/BioGRID) [PMID 36931259]; NAA15 (IntAct/BioGRID) [PMID 36931259]; NADK (IntAct/BioGRID) [PMID 15324660, 17353931, 28514442, 33961781, 35271311, 36931259]; NARS2 (IntAct/BioGRID) [PMID 36931259]; NAV1 (IntAct/BioGRID) [PMID 28514442, 33961781, 35271311, 36931259]; NAV2 (IntAct/BioGRID) [PMID 36931259]; NBR1 (BioGRID) [PMID 33545068]; NCAM2 (IntAct) [PMID 35914814]; NCBP1 (IntAct) [PMID 17353931]; NCKAP1 (IntAct/BioGRID/HPRD) [PMID 15324660, 17353931, 28514442, 33961781, 35271311, 35831314 and 1 more]; NCKAP5L (IntAct/BioGRID) [PMID 36931259]; NCKIPSD (IntAct/BioGRID/HPRD) [PMID 15324660, 17353931, 33961781, 36931259]; NCOA6 (IntAct/BioGRID) [PMID 36931259]; NCS1 (BioGRID) [PMID 35271311]; NDE1 (BioGRID/HPRD) [PMID 15324660, 35271311]; NDEL1 (IntAct/BioGRID) [PMID 20936779]; NDRG1 (IntAct/BioGRID) [PMID 17353931, 36931259]; NDUFA5 (IntAct) [PMID 32814053]; NDUFV1 (IntAct) [PMID 32814053]; NECTIN2 (IntAct/BioGRID) [PMID 36931259]; NEDD4 (IntAct/BioGRID) [PMID 24981860]; NEDD4L (IntAct/BioGRID) [PMID 20936779, 28514442, 33961781, 34294877, 36931259]; NEDD8 (IntAct) [PMID 18274552].
YWHAG interacts with NEFL (IntAct/BioGRID/HPRD) [PMID 15324660]; NEK1 (IntAct/BioGRID) [PMID 28514442, 33961781, 35271311, 36931259]; NEK4 (IntAct/BioGRID) [PMID 25798074, 36931259]; NELFB (IntAct/BioGRID) [PMID 35271311, 36931259]; NELFCD (IntAct/BioGRID) [PMID 36931259]; NELFE (IntAct/BioGRID) [PMID 17353931, 36931259]; NET1 (IntAct/BioGRID) [PMID 36931259]; NF1 (IntAct/BioGRID) [PMID 36931259]; NFATC2 (BioGRID) [PMID 27637333]; NFATC3 (IntAct/BioGRID) [PMID 36931259]; NGB (BioGRID) [PMID 31405213]; NHS (IntAct/BioGRID) [PMID 36931259]; NHSL1 (IntAct/BioGRID) [PMID 36931259]; NHSL2 (IntAct/BioGRID) [PMID 32296183]; NHSL3 (IntAct/BioGRID) [PMID 28514442, 33961781, 36931259]; NINL (BioGRID) [PMID 26485645]; NKAP (IntAct/BioGRID) [PMID 28514442, 33961781]; NKD2 (IntAct/BioGRID) [PMID 28514442, 33961781, 36931259]; NKTR (IntAct/BioGRID) [PMID 28514442, 33961781]; NOLC1 (IntAct/BioGRID/HPRD) [PMID 15324660, 17353931, 28514442, 33961781, 36931259]; NOS1AP (IntAct/BioGRID) [PMID 36931259]; NOS2 (BioGRID) [PMID 23438482]; NOTCH2 (IntAct/BioGRID) [PMID 36931259]; NRBP1 (BioGRID) [PMID 35831314]; NRM (HPRD) [PMID 15324660].
YWHAG interacts with NTRK1 (BioGRID) [PMID 25921289]; NUAK1 (BioGRID) [PMID 36736316]; NUB1 (IntAct/BioGRID) [PMID 36931259]; NUDCD1 (IntAct) [PMID 29021621]; NUFIP2 (HPRD) [PMID 15324660]; NUMB (IntAct/BioGRID) [PMID 35271311, 36931259]; NUMBL (IntAct/BioGRID/HPRD) [PMID 15324660, 28514442, 33961781, 35271311, 36931259]; NUP62 (IntAct/BioGRID) [PMID 36931259]; OAZ1 (BioGRID) [PMID 33961781]; OGT (BioGRID) [PMID 35271311]; OPTN (IntAct/BioGRID) [PMID 21903422, 36931259]; OSBPL10 (IntAct/BioGRID) [PMID 36931259]; OSBPL3 (IntAct/BioGRID/HPRD) [PMID 15324660, 17353931, 28514442, 33961781, 35271311, 36931259]; OSBPL6 (IntAct/BioGRID) [PMID 28514442, 33961781, 36931259]; OSBPL7 (BioGRID) [PMID 33961781]; OSBPL8 (IntAct/BioGRID) [PMID 36931259]; OTOG (IntAct/BioGRID) [PMID 36931259]; OTUD7A (IntAct/BioGRID) [PMID 36931259]; OXA1L (IntAct) [PMID 32814053]; P2RY6 (IntAct/BioGRID) [PMID 30833792]; P4HB (HPRD) [PMID 15324660]; PABIR1 (IntAct/BioGRID) [PMID 36931259]; PABIR2 (IntAct/BioGRID) [PMID 28514442, 33961781, 35271311, 36931259]; PABPC1 (IntAct/BioGRID/HPRD) [PMID 15324660, 17353931, 26344197]; PABPC4 (BioGRID) [PMID 26344197].
YWHAG interacts with PACS1 (IntAct/BioGRID) [PMID 28514442, 33961781]; PACS2 (IntAct/BioGRID) [PMID 28514442, 33961781]; PAFAH1B1 (BioGRID) [PMID 22863883, 35271311]; PAFAH1B2 (BioGRID) [PMID 22863883]; PAGE4 (BioGRID) [PMID 32698014]; PAK1 (IntAct/BioGRID/HPRD) [PMID 15324660, 20936779]; PAK2 (BioGRID) [PMID 22863883, 35271311]; PAK4 (IntAct/BioGRID/HPRD) [PMID 15324660, 17353931, 28514442, 29100370, 32707033, 33961781 and 2 more]; PAK5 (IntAct/BioGRID) [PMID 32707033, 36931259]; PAK6 (IntAct/BioGRID) [PMID 28514442, 32707033, 33961781]; PAN3 (IntAct/BioGRID) [PMID 36931259]; PANK2 (IntAct/BioGRID) [PMID 17353931, 28514442, 33961781, 35271311, 36931259]; PANK3 (IntAct/BioGRID) [PMID 36931259]; PARD3 (IntAct/BioGRID/HPRD) [PMID 15324660, 17353931, 28514442, 33961781, 35271311, 36931259]; PARD3B (IntAct/BioGRID/HPRD) [PMID 15324660, 36931259]; PARD6B (BioGRID) [PMID 35831314]; PARP8 (IntAct/BioGRID) [PMID 28514442, 33961781, 36931259]; PATJ (IntAct/BioGRID) [PMID 36931259]; PCDH7 (IntAct/BioGRID) [PMID 36762613, 36931259]; PCM1 (IntAct/BioGRID) [PMID 36931259]; PDCD2 (IntAct) [PMID 32814053]; PDCD4 (BioGRID) [PMID 35831314]; PDCD6IP (IntAct/BioGRID) [PMID 36931259]; PDE3B (IntAct/BioGRID) [PMID 36931259]; PDE6D (DIP) [PMID 26455799].
YWHAG interacts with PDE7B (BioGRID) [PMID 33961781]; PDIA4 (BioGRID) [PMID 24981860]; PDPK1 (IntAct/BioGRID) [PMID 31980649, 36736316]; PDZD11 (BioGRID) [PMID 35271311]; PEAK1 (IntAct/BioGRID) [PMID 28514442, 33961781, 36931259]; PEG10 (BioGRID) [PMID 34133714]; PELO (IntAct) [PMID 32814053]; PFDN2 (BioGRID) [PMID 35831314]; PFKFB2 (IntAct/BioGRID/HPRD) [PMID 15324660, 17353931, 28514442, 33961781, 35271311, 36931259]; PFKFB3 (IntAct/BioGRID) [PMID 28514442, 33961781]; PFKFB4 (IntAct/BioGRID) [PMID 28514442, 33961781]; PFKP (IntAct/BioGRID) [PMID 36931259]; PGAM5 (HPRD) [PMID 15324660]; PGD (BioGRID) [PMID 22863883]; PHACTR2 (IntAct/BioGRID) [PMID 28514442, 33961781, 36931259]; PHACTR4 (IntAct/BioGRID) [PMID 28514442, 33961781, 36931259]; PHF3 (IntAct/BioGRID) [PMID 28514442, 33961781, 36931259]; PHLDB1 (IntAct/BioGRID) [PMID 36931259]; PHLDB2 (IntAct/BioGRID/HPRD) [PMID 15324660, 28514442, 33961781, 35271311, 36931259]; PI4KA (IntAct/BioGRID) [PMID 36931259]; PI4KB (IntAct/BioGRID/HPRD) [PMID 15324660, 17353931, 28514442, 33961781, 35271311, 36931259]; PIAS1 (BioGRID) [PMID 34537242]; PIAS3 (IntAct) [PMID 32814053]; PIBF1 (IntAct/BioGRID) [PMID 36931259]; PIH1D1 (BioGRID) [PMID 28515276].
YWHAG interacts with PIK3C2A (IntAct/BioGRID) [PMID 35271311, 36931259]; PIK3C2B (IntAct/BioGRID) [PMID 28514442, 33961781, 36931259]; PIK3C3 (IntAct/BioGRID/HPRD) [PMID 15324660, 17353931, 28514442, 33961781, 36931259]; PIK3R1 (IntAct/BioGRID/HPRD) [PMID 15324660, 17353931]; PIK3R4 (IntAct/BioGRID) [PMID 17353931, 36931259]; PINK1 (BioGRID) [PMID 31300519]; PIP4P1 (IntAct) [PMID 32814053]; PITPNC1 (IntAct/BioGRID) [PMID 26977884, 36931259]; PJA2 (IntAct/BioGRID) [PMID 36931259]; PKHD1 (BioGRID/HPRD) [PMID 15324660, 17353931, 33961781, 35271311, 36931259]; PKN2 (BioGRID) [PMID 36736316]; PKP2 (IntAct/BioGRID/HPRD) [PMID 15324660, 28514442, 33961781, 35271311, 36931259]; PLA2G12A (IntAct/BioGRID) [PMID 21988832]; PLB1 (IntAct) [PMID 32814053]; PLCH1 (IntAct/BioGRID) [PMID 28514442, 33961781, 35271311, 36931259]; PLEKHA1 (IntAct/BioGRID) [PMID 36931259]; PLEKHA2 (IntAct/BioGRID) [PMID 28514442, 33961781, 36931259]; PLEKHA3 (IntAct/BioGRID) [PMID 28514442, 33961781, 36931259]; PLEKHA4 (BioGRID) [PMID 31091453]; PLEKHA5 (IntAct/BioGRID/HPRD) [PMID 15324660, 28514442, 33961781, 35271311, 36931259]; PLEKHA7 (IntAct/BioGRID) [PMID 28514442, 33961781, 35271311, 36931259]; PLEKHG1 (IntAct/BioGRID) [PMID 36931259]; PLEKHG2 (IntAct/BioGRID) [PMID 36931259]; PLEKHG3 (IntAct/BioGRID) [PMID 28514442, 33961781, 36931259]; PLEKHG5 (IntAct/BioGRID) [PMID 28514442, 33961781].
YWHAG interacts with PLEKHM3 (IntAct/BioGRID) [PMID 28514442, 33961781, 35271311, 36931259]; PLK1 (IntAct/BioGRID) [PMID 36931259]; PLK4 (IntAct/BioGRID) [PMID 28514442, 33961781]; PNN (IntAct/HPRD) [PMID 15324660, 17353931]; POLI (IntAct) [PMID 32814053]; POT1 (IntAct/BioGRID) [PMID 21044950]; POTEF (IntAct/BioGRID) [PMID 36931259]; PPARG (BioGRID) [PMID 26260846]; PPEF2 (IntAct/BioGRID) [PMID 27880917]; PPFIA1 (IntAct/BioGRID/HPRD) [PMID 15324660, 28514442, 33961781, 35271311, 36931259]; PPFIBP1 (IntAct/BioGRID/HPRD) [PMID 15324660, 17353931, 28514442, 33961781, 35271311, 36931259]; PPFIBP2 (IntAct/BioGRID) [PMID 28514442, 33961781]; PPHLN1 (IntAct) [PMID 28514442]; PPIE (BioGRID) [PMID 27684187]; PPIG (IntAct/BioGRID/HPRD) [PMID 15324660, 17353931]; PPIP5K1 (IntAct/BioGRID) [PMID 28514442, 33961781]; PPIP5K2 (IntAct/BioGRID) [PMID 28514442, 33961781]; PPM1H (IntAct/BioGRID) [PMID 27880917, 28514442, 33961781, 36931259]; PPP1CA (IntAct/BioGRID) [PMID 29669786, 36931259]; PPP1R12A (IntAct/BioGRID/HPRD) [PMID 15324660, 28514442, 33961781, 36931259]; PPP1R12C (IntAct/BioGRID) [PMID 36931259]; PPP1R3D (IntAct/BioGRID) [PMID 17353931, 28514442, 33961781]; PPP1R3E (IntAct/BioGRID) [PMID 36931259]; PPP2R1A (IntAct/BioGRID) [PMID 28330616]; PPP2R5A (BioGRID) [PMID 35271311].
YWHAG interacts with PPP4R4 (IntAct/BioGRID) [PMID 36931259]; PPP6R3 (HPRD) [PMID 15324660]; PPT1 (BioGRID) [PMID 26217791]; PRAG1 (IntAct/BioGRID) [PMID 28514442, 33961781]; PRC1 (BioGRID) [PMID 31586073]; PRICKLE3 (IntAct/BioGRID) [PMID 28514442, 33961781]; PRIM1 (BioGRID) [PMID 35831314]; PRKCA (BioGRID/HPRD) [PMID 10433554]; PRKCB (BioGRID/HPRD) [PMID 10433554]; PRKCD (BioGRID/HPRD) [PMID 10433554]; PRKCE (IntAct/BioGRID) [PMID 31980649]; PRKCG (BioGRID/HPRD) [PMID 10433554]; PRKCI (IntAct/BioGRID) [PMID 36931259]; PRKCQ (BioGRID/HPRD) [PMID 10433554]; PRKCZ (BioGRID) [PMID 10620507]; PRKD1 (IntAct/BioGRID) [PMID 31980649]; PRKDC (IntAct/HPRD) [PMID 15324660]; PRKN (BioGRID) [PMID 35256949, 35509820]; PRLR (HPRD) [PMID 12819209]; PRMT1 (BioGRID/HPRD) [PMID 15324660, 34728620]; PRMT5 (HPRD) [PMID 15324660]; PROS1 (IntAct) [PMID 32814053]; PROSER2 (IntAct/BioGRID) [PMID 36931259]; PRP4K (IntAct/BioGRID/HPRD) [PMID 15324660, 17353931, 28514442, 33961781]; PRPF19 (IntAct/BioGRID) [PMID 15324660, 17353931].
YWHAG interacts with PRPF38B (IntAct/BioGRID/HPRD) [PMID 15324660, 17353931]; PRPF40A (IntAct/BioGRID/HPRD) [PMID 15324660]; PRR5 (IntAct/BioGRID) [PMID 28514442, 33961781, 36931259]; PRRC1 (IntAct/BioGRID) [PMID 36931259]; PRRC2B (BioGRID) [PMID 34133714]; PRRC2C (IntAct/BioGRID) [PMID 36931259]; PSD3 (IntAct/BioGRID) [PMID 36931259]; PSD4 (BioGRID) [PMID 33961781]; PSMA6 (BioGRID) [PMID 35831314]; PSMD1 (BioGRID) [PMID 35831314]; PTER (IntAct/BioGRID) [PMID 36931259]; PTGDS (BioGRID) [PMID 15324660]; PTK2 (IntAct/BioGRID) [PMID 32707033]; PTOV1 (IntAct/BioGRID) [PMID 28514442, 33961781, 34654719, 36931259]; PTPDC1 (BioGRID) [PMID 27432908, 33961781]; PTPN13 (IntAct/BioGRID) [PMID 35271311, 36931259]; PTPN14 (IntAct/BioGRID/HPRD) [PMID 15324660, 27432908, 28514442, 33961781, 35271311, 36931259]; PTPN21 (IntAct/BioGRID) [PMID 28514442, 33961781, 36931259]; PTPN3 (IntAct/BioGRID) [PMID 17353931, 20936779, 27432908, 27880917, 28330616, 28514442 and 3 more]; PTPN4 (IntAct/BioGRID) [PMID 27432908, 27880917, 28330616, 28675297]; PUF60 (IntAct/BioGRID/HPRD) [PMID 15324660, 17353931]; PUM1 (IntAct/BioGRID) [PMID 36931259]; PURA (BioGRID) [PMID 35831314]; PYHIN1 (IntAct/BioGRID) [PMID 25665578]; QKI (BioGRID) [PMID 34133714].